Organism: Homo sapiens
Source: Human Phenotype Ontology gene annotations

Genes with this phenotype in their diseases (15):
- ALMS1 (ALMS1 centrosome and basal body associated protein): Severe early-childhood-onset retinal dystrophy (ORPHA:364055, occasional)
- ZEB1 (zinc finger E-box binding homeobox 1): Fuchs endothelial corneal dystrophy (ORPHA:98974, very frequent)
- SPATA7 (spermatogenesis associated 7): Severe early-childhood-onset retinal dystrophy (ORPHA:364055, occasional)
- OVOL2 (ovo like zinc finger 2): posterior polymorphous corneal dystrophy 1 (OMIM:122000)
- PRPH2 (peripherin 2): Severe early-childhood-onset retinal dystrophy (ORPHA:364055, occasional)
- RPE65 (retinoid isomerohydrolase RPE65): Severe early-childhood-onset retinal dystrophy (ORPHA:364055, occasional)
- OTX2 (orthodenticle homeobox 2): Severe early-childhood-onset retinal dystrophy (ORPHA:364055, occasional)
- COL8A2 (collagen type VIII alpha 2 chain): Fuchs endothelial corneal dystrophy (ORPHA:98974, very frequent)
- KCNJ13 (potassium inwardly rectifying channel subfamily J member 13): Severe early-childhood-onset retinal dystrophy (ORPHA:364055, occasional)
- SLC4A11 (solute carrier family 4 member 11): Fuchs endothelial corneal dystrophy (ORPHA:98974, very frequent)
- LCA5 (lebercilin LCA5): Severe early-childhood-onset retinal dystrophy (ORPHA:364055, occasional)
- LRAT (lecithin retinol acyltransferase): Severe early-childhood-onset retinal dystrophy (ORPHA:364055, occasional)
- TCF4 (transcription factor 4): Fuchs endothelial corneal dystrophy (ORPHA:98974, very frequent)
- AGBL1 (AGBL carboxypeptidase 1): Fuchs endothelial corneal dystrophy (ORPHA:98974, very frequent)
- CABP4 (calcium binding protein 4): Severe early-childhood-onset retinal dystrophy (ORPHA:364055, occasional)

Further genes annotated to more specific terms (13):
PTPN22, GRHL2, PAX6, LTBP2, FAS, PITX2, MYOC, FOXC1, HLA-DRB1, TEK, VSX1, CYP1B1, FOXE3

Phenotype: Abnormal corneal endothelium morphology
Abnormality of the corneal endothelium, that is, the single layer of cells on the inner surface of the cornea.
Identifier: HP:0011488
Synonyms: Abnormality of corneal endothelium
Parent terms: is a Abnormal cornea morphology
Child terms with annotated genes: Abnormal migration of corneal endothelium (1); Abnormal Descemet membrane morphology (17); Reduced number of corneal endothelial cells (8); Corneal keratic precipitates (3)
